Organism: Homo sapiens
Source: Harmonizome dataset Pathway Commons Protein-Protein Interactions
Set type: interacting protein
Association: protein-protein associations from low-throughput or high-throughput protein-protein interaction data
Measurement: association by data aggregation

Genes (39):
- ACOT11 (acyl-CoA thioesterase 11)
- APOE (apolipoprotein E)
- BDH2 (3-hydroxybutyrate dehydrogenase 2)
- BOLA2 (bolA family member 2)
- BTF3L4 (basic transcription factor 3 like 4)
- CLU (clusterin)
- DIAPH1 (diaphanous related formin 1)
- DMAC2L (distal membrane arm assembly component 2 like)
- EEF1B2 (eukaryotic translation elongation factor 1 beta 2)
- EIF4A3 (eukaryotic translation initiation factor 4A3)
- EIF5B (eukaryotic translation initiation factor 5B)
- GADD45GIP1 (GADD45G interacting protein 1)
- GFER (growth factor, augmenter of liver regeneration)
- H1-0 (H1.0 linker histone)
- HIKESHI (heat shock protein nuclear import factor hikeshi)
- KIFBP (kinesin family binding protein)
- MDP1 (magnesium dependent phosphatase 1)
- MIEN1 (migration and invasion enhancer 1)
- MRPL22 (mitochondrial ribosomal protein L22)
- MRPL23 (mitochondrial ribosomal protein L23)
- MTIF3 (mitochondrial translational initiation factor 3)
- MTRES1 (mitochondrial transcription rescue factor 1)
- MYO18A (myosin XVIIIA)
- NDUFB4 (NADH:ubiquinone oxidoreductase subunit B4)
- NDUFB8 (NADH:ubiquinone oxidoreductase subunit B8)
- NRDC (nardilysin convertase)
- NRF1 (nuclear respiratory factor 1)
- OXR1 (oxidation resistance 1)
- PARP4 (poly(ADP-ribose) polymerase family member 4)
- PAXX (PAXX non-homologous end joining factor)
- PRMT1 (protein arginine methyltransferase 1)
- RABGGTB (Rab geranylgeranyltransferase subunit beta)
- RPS15 (ribosomal protein S15)
- SNCA (synuclein alpha)
- SUGT1 (SGT1 assembly cochaperone of MIS12 kinetochore complex)
- SULT1A2 (sulfotransferase family 1A member 2)
- TSLIG1 (tRNA splicing ligase complex subunit 1)
- UBC (ubiquitin C)
- UFM1 (ubiquitin fold modifier 1)

Set: NT5C
5', 3'-nucleotidase, cytosolic. This gene encodes a nucleotidase that catalyzes the dephosphorylation of the 5' deoxyribonucleotides (dNTP) and 2'(3')-dNTP and ribonucleotides, but not 5' ribonucleotides. Of the different forms of nucleotidases characterized, this enzyme is unique in its preference for 5'-dNTP. It may be one of the enzymes involved in regulating the size of dNTP pools in cells. Alternatively spliced transcript variants have been found for this gene. [provided by RefSeq, Nov 2011] (NCBI Entrez Gene Database, 30833)
Link: http://www.ncbi.nlm.nih.gov/gene/30833
